Organism: Homo sapiens
Source: Enrichr library Rare Diseases GeneRIF ARCHS4 Predictions
Set type: genes associated with a disease
Resource: https://www.ncbi.nlm.nih.gov/gene/about-generif

Genes (200):
GATAD2A, FLNA, TRIM25, RRBP1, LASP1, NFKB2, PXN, SZRD1, DLST, KLF16, GPR107, PRKCSH, CLPTM1, UBE2Z, NECTIN2, MINK1, NDST1, GRN, CRTAP, PICALM, TMEM63B, SLC12A4, SH3BP5L, TRAF7, BLTP2,
IER3, SDF4, CANT1, GRINA, MYO1E, PHRF1, TMEM127, ABL1, NOP9, MYO1C, SBNO2, NOTCH2, CHPF2, MAPKAP1, MYO9B, U2AF2, LRP10, MAPKAPK2, OGFR, SHC1, ANXA11, VCP, TMED9, NFE2L1, EHD1,
LAMC1, ZDHHC5, MYOF, RAB5C, SPHK1, ECE1, BCL9L, PLCB3, PTPN1, AKT1, PLXNB2, PFKFB3, INF2, BAG6, IRAK1, INTS1, ABCD1, MICALL1, MGAT4B, GALNT2, MGAT1, SLC16A3, ERGIC1, AKT1S1, LAMP1,
PVR, CAPN1, ACTN1, ADAM9, RAB35, HDGF, EHD4, PPARD, CDC42BPB, RPN1, HNRNPUL1, RHOC, TKT, TNIP1, CENPB, PCNX3, COPG1, MLEC, SRXN1, SDC4, CAPNS1, TPM4, TMBIM1, ERF, RPS6KA4,
ANAPC2, ITGB1, TAOK2, ANO6, NCOR2, ADAM15, CAPN2, ATXN7L3, CARM1, VASP, SMG5, LRRC59, NACC1, APLP2, GCN1, APH1A, TNS3, CALR, KDM5C, HNRNPL, ABCC1, ZC3H12A, NIBAN2, NOMO1, INPPL1,
PACSIN2, TICAM1, SEC16A, TLN1, PRRC2A, FOSL2, RAD23B, SEC61A1, CERS2, CHMP4B, MOGS, YKT6, RAB1B, DNM2, PKM, PTPA, SCAF1, PLEKHM2, SNX33, SLC4A2, WDR1, IL13RA1, TRIP10, SNX9, CCDC71,
EIF3B, GNS, SPSB1, ATP13A3, PNPLA6, CNOT12, ELF4, FLII, P4HB, TPD52L2, ITGB5, PIEZO1, ARHGEF2, SURF4, CTNNA1, SRC, SLC39A7, MYH9, ISY1-RAB43, CYFIP1, IGF2R, TJP2, SEPTIN9, HDLBP, GAA,
ARHGEF11, MMP14, GIPC1, BCL3, FAM120A, FURIN, TNFRSF12A, TBC1D9B, NUCB1, ANKRD52, SLC9A1, SUPT6H, PTBP1, SQSTM1, TFE3, EIF4G1, CD151, ACTN4, KHNYN, CLIC4, UPF1, B4GALT5, GANAB, GNB2, LMNA

Set: Thyroid cancer anaplastic
